GW622475X
Homo sapiens, Probes & Drugs

Targets (16):
- ACVR1 (activin A receptor type 1): inhibitor; biochemical pActivity 6.31
- ACVR1B (activin A receptor type 1B): inhibitor; biochemical pActivity 7.78
- CSNK1A1 (casein kinase 1 alpha 1): inhibitor; biochemical pActivity 6.6
- CSNK1D (casein kinase 1 delta): inhibitor; biochemical pActivity 7.81
- CSNK1E (casein kinase 1 epsilon): inhibitor; biochemical pActivity 7.14
- DDR1 (discoidin domain receptor tyrosine kinase 1): inhibitor; biochemical pActivity 6.24
- DDR2 (discoidin domain receptor tyrosine kinase 2): inhibitor; biochemical pActivity 5.72
- GAK (cyclin G associated kinase): inhibitor; biochemical pActivity 6.15
- MAPK10 (mitogen-activated protein kinase 10): inhibitor; biochemical pActivity 6.28
- MAPK11 (mitogen-activated protein kinase 11): inhibitor; biochemical pActivity 6.25
- MAPK14 (mitogen-activated protein kinase 14): inhibitor; biochemical pActivity 7.43
- MAPK9 (mitogen-activated protein kinase 9): inhibitor; biochemical pActivity 6.7
- MAPKAPK2 (MAPK activated protein kinase 2): inhibitor; biochemical pActivity 7.53
- PRKD2 (protein kinase D2): inhibitor; biochemical pActivity 5.66
- RIPK2 (receptor interacting serine/threonine kinase 2): inhibitor; biochemical pActivity 6.44
- TGFBR1 (transforming growth factor beta receptor 1): inhibitor; biochemical pActivity 6.97
